Gene set: benzoylcarbonyl-aspartyl-glutamyl-valyl-aspartyl-fluoromethyl ketone
Species: Homo sapiens
Database: Harmonizome dataset CTD Gene-Chemical Interactions
Link: http://ctdbase.org/detail.go?type=chem&acc=C110772
Set type: chemical
Association: gene-chemical associations by manual literature curation
Measurement: association by literature curation

Genes (27):
BAX, BID, CASP2, CASP3, CASP7, CASP8, CASP9, CCND1, CTNNB1, CYCS, DBNL, DIABLO, HNRNPK, IL1B, JUN, PARP1, PRAM1, PRKCD, PRKD1, ROCK1, SLC9A1, SNRNP70, SP1, TGFB1, TNFSF10,
TP53, XIAP
